Curated Gene Ontology annotations of one organism
Evidence codes: ISS sequence or structural similarity

response to estrogen (biological process, GO:0043627)
- D9ZNB4 (Histidine kinase/HSP90-like ATPase domain-containing protein): involved in, ISS (occurs in liver)

cytoplasm (cellular component, GO:0005737)
- D9ZNB4: located in, ISS (part of liver)

nucleus (cellular component, GO:0005634)
- D9ZNB4: located in, ISS (part of liver)

Organism: Lutjanus sanguineus
